Gene list: coccidioidomycosis
Species: Homo sapiens
Database: Harmonizome dataset DISEASES Text-mining Gene-Disease Association Evidence Scores
Description: A primary systemic mycosis that results_in systemic fungal infection, has_material_basis_in Coccidioides immitis, transmitted_by airborne spores and has_symptom conjunctivitis, has_symptom arthritis, has_symptom chest pain and results_in_formation_of skin nodules. (Human Disease Ontology, DOID_13450)
Set type: disease
Association: gene-disease associations from automated text-mining of biomedical literature
Measurement: association by text-mining

Genes (50):
CLEC7A MRC1 NT5C CD4 CLEC6A TUBE1 RAG2 TNF GSTZ1 NLRP7 TLR2 NBPF8 CFP CARD9 IL10 CD69 TNFRSF1B MAD2L2 RORC DYNLT1 NELFCD MEGF6 IFNG CYBB IL23A
IL1R1 IFNGR1 MYD88 IL17A MCOLN1 NBPF10 TLR4 IL2 TRIM37 ALB HSPD1 SMARCA2 DCT GLS MIF ABO TSPO ALPG PAX3 ALPP ALPL GLUL PTH HPGDS TBX21
